# SNU349

Organism: Homo sapiens
Source: Harmonizome dataset CCLE Cell Line Gene Mutation Profiles
Set type: cell line
Association: gene-cell line associations by mutation of gene in cell line
Measurement: gene mutation by hybrid capture sequencing

cell line derived from kidney (Cancer Cell Line Encyclopedia)

Genes (171):
NPM1, CDK11B, ADGRB3, SCD5, LAMA1, ILK, GRIA3, EPS15, FIP1L1, TNFRSF17, EPHA6, TP63, PIK3R1, CYP2B6, NAV3, TEC, ACACA, TRIM42, TBK1, TWF1, ETV1, MYO18B, AAK1, TP53BP1, STK31,
JAG1, RGL4, STK10, INHBA, PTK6, DST, PTPRD, TRIO, HDLBP, PIK3C2G, DGKB, LEMD1, SULF2, BRD4, IGFBP5, FOS, KLK7, TTBK2, NSD2, TRRAP, CASK, NPR1, CHUK, TMPO, HSP90B1,
XPA, FASLG, LRGUK, IL2, SMAD7, AKAP12, HASPIN, TNIK, EXT2, ITPR2, BRCA2, STAT1, HMMR, PCDH15, TRPM8, BRSK2, PTPRC, CHD1, PIK3C3, MYLK3, OMD, HIF1A, KDM5A, RECQL4, ADAM28,
VEGFC, GUCY2C, TPM3, UNC13C, EPHB6, BAX, STAT3, MAP3K1, KMT2A, RPS6KB1, NR1H2, PAK2, FOXP1, CLK4, PDIK1L, KSR1, RBBP8, MYT1, URB2, TRIB2, CDC42BPA, PRKCI, PAX3, ARNT, F8,
SETDB1, BMX, PLCG2, HNF1A, SPEN, NCAM1, EPHA5, DNAH8, GPR183, PDE4DIP, TTK, ZNF608, ADAM18, RAPGEF2, RPL22, FLI1, SPEG, TNNI3K, ALPK3, FN1, LRP2, ITGB1, TNFRSF10B, POMK, EIF4A1,
GOLGA5, BAK1, AURKC, ROR2, ITGA10, SIK2, HERC2, EPHA2, TTN, TRIP11, SACS, PBX1, DAXX, ELK1, PHOX2B, ACSL6, MLH1, FBN1, MAP3K20, GLI3, MYH11, KAT6B, MAP3K14, CSNK1D, MCM3AP,
MAML3, SORL1, MTOR, PSMA4, IRAK4, SGK3, MLLT3, STYK1, DLL1, KCNH2, RBPJ, EPHB2, ATM, DYRK1A, CLTCL1, CTBP2, PAPPA, ERBB3, BRCA1, ROBO2, CNTRL
